# lysophospholipid acyltransferase activity

Organism: Homo sapiens
Source: Gene Ontology annotations
Aspect: molecular function
Evidence codes: IBA biological aspect of ancestor; IDA direct assay; IEA electronic annotation; IMP mutant phenotype; ISS sequence or structural similarity

Catalysis of the transfer of acyl groups from an acyl-CoA to a lysophospholipid.

Genes annotated directly (4):
- LPCAT3 (lysophosphatidylcholine acyltransferase 3): enables, IBA
- MBOAT7 (membrane bound acylglycerophosphatidylinositol O-acyltransferase MBOAT7): enables, ISS; IBA; IEA
- LPGAT1 (lysophosphatidylglycerol acyltransferase 1): enables, IMP PMID:15485873; IDA PMID:36049524; IEA
- LPCAT4 (lysophosphatidylcholine acyltransferase 4): enables, IDA PMID:18458083; IMP PMID:18458083

Further genes annotated to more specific terms (20):
- ABHD4 (abhydrolase domain containing 4, N-acyl phospholipase B)
- ABHD5 (abhydrolase domain containing 5, lysophosphatidic acid acyltransferase)
- ABHD8 (abhydrolase domain containing 8)
- AGPAT1 (1-acylglycerol-3-phosphate O-acyltransferase 1)
- AGPAT2 (1-acylglycerol-3-phosphate O-acyltransferase 2)
- AGPAT3 (1-acylglycerol-3-phosphate O-acyltransferase 3)
- AGPAT4 (1-acylglycerol-3-phosphate O-acyltransferase 4)
- AGPAT5 (1-acylglycerol-3-phosphate O-acyltransferase 5)
- CRLS1 (cardiolipin synthase 1)
- GPAT2 (glycerol-3-phosphate acyltransferase 2, mitochondrial)
- GPAT3 (glycerol-3-phosphate acyltransferase 3)
- GPAT4 (glycerol-3-phosphate acyltransferase 4)
- LCLAT1 (lysocardiolipin acyltransferase 1)
- LPCAT1 (lysophosphatidylcholine acyltransferase 1)
- LPCAT2 (lysophosphatidylcholine acyltransferase 2)
- MBOAT1 (membrane bound glycerophospholipid O-acyltransferase 1)
- MBOAT2 (membrane bound glycerophospholipid O-acyltransferase 2)
- PNPLA3 (patatin like domain 3, 1-acylglycerol-3-phosphate O-acyltransferase)
- SH3GLB1 (SH3 domain containing GRB2 like, endophilin B1)
- TAFAZZIN (tafazzin, phospholipid-lysophospholipid transacylase)

Identifier: GO:0071617
Parent terms: is a acyltransferase activity, transferring groups other than amino-acyl groups
Child terms with annotated genes: lysophosphatidic acid acyltransferase activity (24); lysophosphatidylethanolamine acyltransferase activity (1)
